# mir-1954

Organism: Mus musculus
Source: miEAA, miRBase Family precursor

microRNAs (2):
mmu-mir-1954 mmu-mir-5098
